GO term: regulation of circadian rhythm
Species: Arabidopsis thaliana
Database: Gene Ontology annotations
Description: Any process that modulates the frequency, rate or extent of a circadian rhythm. A circadian rhythm is a biological process in an organism that recurs with a regularity of approximately 24 hours.
Identifier: GO:0042752
Parent terms: is a regulation of biological process
Regulates: regulates circadian rhythm
Child terms with annotated genes: entrainment of circadian clock (22); temperature compensation of the circadian clock (4); positive regulation of circadian rhythm (12); negative regulation of circadian rhythm (3)
Aspect: biological process
Evidence codes: IBA biological aspect of ancestor; IDA direct assay; IEA electronic annotation; IEP expression pattern; IGI genetic interaction; IMP mutant phenotype

Genes annotated directly (37):
- SRR1 (sensitivity to red light reduced protein (SRR1)): acts upstream of or within, IMP PMID:12533513
- LCL1 (LHY/CCA1-like 1): acts upstream of or within, IGI with RVE8, AT5G52660 PMID:23638299
- CKA1 (casein kinase alpha 1): involved in, IMP PMID:21900482
- SKIP (chromatin protein family): acts upstream of or within, IGI with PRR9, PRR7 PMID:22942380
- CKA2 (casein kinase II, alpha chain 2): involved in, IMP PMID:21900482
- ZTL (Galactose oxidase/kelch repeat superfamily protein): acts upstream of or within, IMP PMID:16428597 | involved in, IBA
- AT5G23280 (TCP family transcription factor): involved in, IBA
- CRY1 (cryptochrome 1): involved in, IMP PMID:23511208; IEA
- GI (gigantea protein (GI)): acts upstream of or within, IMP PMID:16006578 | involved in, IBA
- LKP2 (LOV KELCH protein 2): acts upstream of or within, IMP PMID:11752379 | involved in, IBA
- COR27 (cold regulated protein 27): acts upstream of or within, IMP PMID:27837007 | involved in, IMP PMID:27990760; IEA; IBA
- XCT (XAP5 family protein): acts upstream of or within, IMP PMID:18515502
- AT1G75060 (histone deacetylase complex subunit): acts upstream of or within, IEP PMID:30833956
- TKL (TIC-like protein): involved in, IEA; IBA
- STIPL1 (GC-rich sequence DNA-binding factor-like protein with Tuftelin interacting domain-containing protein): acts upstream of or within, IMP PMID:23110899
- PRR3 (pseudo-response regulator 3): acts upstream of or within, IEP PMID:11100772
- LATE (C2H2-like zinc finger protein): acts upstream of or within, IMP PMID:21771123
- AT1G31500 (DNAse I-like superfamily protein): acts upstream of or within, IMP PMID:26619288
- TIC (time for coffee): acts upstream of or within, IMP PMID:14555691 | involved in, IEA; IBA
- AT1G19330 (histone deacetylase complex subunit): acts upstream of or within, IEP PMID:30833956
- AT5G52660 (Homeodomain-like superfamily protein): acts upstream of or within, IGI with RVE8, LCL1 PMID:23638299
- CRY2 (cryptochrome 2): involved in, IMP PMID:23511208; IEA
- JMJD5 (2-oxoglutarate (2OG) and Fe(II)-dependent oxygenase superfamily protein): acts upstream of or within, IMP PMID:21139085 | involved in, IMP PMID:30774641
- CKB3 (casein kinase II beta chain 3): acts upstream of or within, IMP PMID:10535927
- LHY (Homeodomain-like superfamily protein): acts upstream of or within, IMP PMID:12007421 | involved in, IMP PMID:19286557
- FKF1 (flavin-binding, kelch repeat, f box 1): involved in, IBA
- FLC (K-box region and MADS-box transcription factor family protein): acts upstream of or within, IMP PMID:16473970
- MYB3R2 (myb domain protein 3r2): involved in, IMP PMID:18426557
- PCL1 (Homeodomain-like superfamily protein): involved in, IDA PMID:21753751
- CKA3 (Protein kinase superfamily protein): involved in, IMP PMID:21900482
- ELF4 (EARLY FLOWERING-like protein (DUF1313)): involved in, IDA PMID:21753751
- AT4G33980 (uncharacterized protein): acts upstream of or within, IMP PMID:27837007 | involved in, IMP PMID:27837007; IMP PMID:27990760; IEA; IBA
- TCP11 (TCP family transcription factor): involved in, IMP PMID:19286557; IBA
- SAL1 (SAL1 phosphatase-like protein): acts upstream of or within, IEP PMID:29487119
- CUL1 (cullin 1): acts upstream of or within, IMP PMID:18433436
- ELF3 (hydroxyproline-rich glycoprotein family protein): involved in, IDA PMID:21753751
- RVE8 (Homeodomain-like superfamily protein): acts upstream of or within, IGI with LCL1, AT5G52660 PMID:23638299

Complexes and other annotated entities (1):
- Evening Complex: involved in, IDA PMID:21753751

Further genes annotated to more specific terms (21):
- AT3G54500 (agglutinin-like protein)
- AT5G64170 (dentin sialophosphoprotein-like protein)
- ATAN11 (Transducin/WD40 repeat-like superfamily protein)
- BZO2H3 (bZIP transcription factor family protein)
- CCA1 (circadian clock associated 1)
- CCR2
- CKB4 (casein kinase II beta subunit 4)
- COP1 (Transducin/WD40 repeat-like superfamily protein)
- ELF4-L1 (ELF4-like 1)
- ELF4-L2 (ELF4-like 2)
- ELF4-L3 (ELF4-like 3)
- ELF4-L4 (ELF4-like 4)
- FAR1
- FBH1 (basic helix-loop-helix (bHLH) DNA-binding superfamily protein)
- FHY3 (far-red elongated hypocotyls 3)
- HY5 (Basic-leucine zipper (bZIP) transcription factor family protein)
- LWD2 (Transducin/WD40 repeat-like superfamily protein)
- PHYB (phytochrome B)
- SIC (hydroxyproline-rich glycoprotein family protein)
- UVR3 (DNA photolyase family protein)
- UVR8 (Regulator of chromosome condensation (RCC1) family protein)
